Gene class: Disease variant
Species: Homo sapiens
Database: Human Protein Atlas

Genes (3900):
FICD, BMPR1B, INSR, HTRA1, UBA5, CERS1, DDB1, THBD, PIGN, PHEX, TWNK, ACVR2B, DPAGT1, MAX, BORCS8, TBL1X, IFNAR1, ALDH4A1, MTOR, SFTPC, BTD, RINT1, MB, SLC2A2, HSPG2,
IKZF1, GNB1, DPH1, NRAS, HSD17B10, SLC1A1, CLN5, HBA1, UQCRC1, H4C13, ROBO3, HEXA, SLC25A10, CYBB, CIT, FTCD, LRPPRC, SLC18A2, OFD1, XRCC4, PDXK, EDN1, FOXL2, RBBP8, ZBTB16,
BCL11B, MYH8, B3GAT3, TKT, PARK7, ZCCHC8, BHLHA9, AKAP4, NOD2, FILIP1, PTRH2, TAF13, REST, PCBD1, RB1, CEACAM16, CLPP, SQOR, LCA5, D2HGDH, EXOC2, ATF6, TWIST2, ARHGEF9, RASGRP2,
KRT4, NT5C3A, SH3PXD2B, DNAJC13, USP25, SLC45A1, COL11A1, HNF4A, HPCA, CLXN, MDFIC, PIGK, EFTUD2, CD40, TMC8, ATP2B2, DNAAF1, FLG2, SEC61A1, THBS2, SLC16A2, RNF220, ELAC2, TNNI3, MAF,
INAVA, NEUROG3, MTRR, SOX11, DUOX2, NBEA, OCLN, UBAP2L, ZNF292, SLC6A3, TRPC5, SIGMAR1, FBXO38, ACAN, ERGIC1, GATM, TUBB8, ISCA2, COQ8A, ANO1, HSD11B1, GCSH, ANKLE2, GATA2, CRYBA2,
SLC1A3, ENO3, ANG, KCNH5, SLC25A42, MED17, CIBAR1, DSC2, GNE, SORL1, AARS2, PLVAP, HHAT, ALPK1, HYAL2, XYLT1, NSRP1, DNAAF19, DAW1, RPA1, APCDD1, RMND1, CNGB1, KPTN, TRPV4,
FGD4, PEX6, PPFIBP1, FYCO1, TRPV6, DNAH1, PRICKLE2, NLRP7, SLC40A1, SGMS2, PIGQ, TP63, CHM, SLC44A4, SERPINC1, TRMT1, DNAAF6, GFAP, SLC25A26, LRTOMT, GABRD, PMM2, FUCA1, AGL, MYLK,
SLC10A1, EPB41L1, NADSYN1, ADCY5, HSF4, CLPB, IBA57, PREPL, MKS1, CRYM, EEF2, TBXAS1, CRYAA, SMOC1, NSD2, HNRNPR, MOGS, GRIK2, SUGCT, FAT2, PDE1C, POLR1B, BMP1, CFC1, CDC20,
KIF1B, PLA2G6, ABCA1, ZFHX2, ZBTB24, GUCA1A, RAD51C, UFM1, NKX6-2, TAOK1, CBFB, AKR1C2, AP1G1, NCAPH, FGF5, ESR1, SLC35C1, MYH3, BCKDHB, UBR4, FLCN, SOX3, BPGM, STAT4, CDH1,
IL2RA, ATM, TFR2, MYPN, CRELD1, SYNJ1, GARS1, PIGY, DNAJB11, SAMD9L, LCK, SLC10A7, AMELX, TMEFF1, C12orf57, U2AF1, HSD11B2, HGSNAT, SPEG, CYP26C1, RPIA, SMN1, EDNRA, GTPBP3, FLI1,
ABCD4, TEAD1, SC5D, ARMC2, ATP7B, ADAMTS18, MGAT2, KDM3B, UBTF, STT3A, CCBE1, NDUFA8, KCNQ3, AGK, KCNQ5, CILK1, H4C6, ACOX1, GLS, H4C5, FREM2, DHX38, PROC, CHAT, KCNB1,
HYOU1, DSE, M1AP, SET, HBG2, VEZF1, SCNM1, ERBB3, GRM7, ARPC4, PDK3, RAC1, CITED2, SERPIND1, SLC35A2, AK7, AK1, DPH2, PNPT1, VSX1, CPAMD8, HROB, GTPBP2, BCAS3, PERP,
ZIC2, DHODH, ECE1, CPT1A, AP3B1, PYCR2, MRPL44, GRIA1, FBP2, SBDS, ABCA3, TOR1A, CLPX, TRRAP, U2AF2, CDKN2A, H4C11, NUP160, MED23, STX1B, GRIN1, SCN3A, NLRP2, B3GALNT2, PHYH,
IKZF3, EPB42, KRT8, TF, GRIN2A, TEK, LPL, FUT8, PSEN1, TBX1, NDP, ALDOB, MLC1, PPP1R15B, ABCC6, BMP10, COLEC11, DNAH9, FKRP, JAK1, NFIX, TDRD7, SPINT2, OBSCN, RSPO2,
DCDC2, DNAH11, ATP5MC3, PAH, NEXN, KCNJ10, GDNF, GRIN2D, PTPA, KIF7, KCTD7, CTSK, ADIPOQ, FYB1, IDH2, HADHB, DPM1, SDR9C7, TRIM8, PEPD, SNCA, ACP4, OPN1SW, MEFV, ALDH5A1,
PRKACG, CACNB2, SELENBP1, MYL2, MTHFD1, SETD1A, LETM1, FOXP3, WDR83OS, ATP8B1, PLEKHG5, LAS1L, NXN, ARHGAP26, CTNNA3, MYL3, ALDH18A1, TOP2B, STUB1, RORB, CHRDL1, GDAP2, ZIC1, CARS1, CSTF2,
TRAPPC10, PLOD1, GLUD1, TMEM260, H4C16, DLG5, TRIP11, CEP135, FANCG, MSX2, ACADVL, THG1L, KCND3, EPOR, PRKCG, FCHO1, DCT, CSNK2B, MED12, FANCD2, GAMT, PPIP5K2, WDR37, ZNHIT3, VMA22,
PPIB, NIN, MAST1, SHMT2, PITPNM3, TBX3, OXCT1, SPTB, TNR, H4C15, ZNF462, ARPC1B, KMT2E, LCAT, IFIH1, TNNT1, HES7, CFH, SUZ12, FARS2, TMEM165, TRPS1, PIGF, HS6ST1, ETFA,
STX5, HRAS, CDC14A, COX4I2, RNASET2, HSPB3, CARD14, SPTBN2, TBC1D23, LHB, WNT1, TH, PLS3, CHST14, DZIP1L, RPGRIP1L, VANGL2, CLCN7, PMS2, TMEM218, PTPN23, IRF2BPL, KRAS, NDUFS4, CLN3,
GMPPA, ANKRD17, OPHN1, HCN4, METTL23, GHRHR, SLC2A9, RBM12, GPRC5B, IREB2, SCN10A, CFAP276, ACTN2, IMPG1, TENT5A, SLC26A2, LPIN2, KCNJ16, BCKDHA, ELOVL4, VIPAS39, TGFBR1, FLVCR1, WNT5A, SIX1,
AFG3L2, TMEM94, PDX1, QRICH2, SMARCC1, EXOSC1, TRIP13, AP2S1, FOXF1, ODC1, CRYBB1, SPATA16, JAG2, GRIA3, POLR3GL, GNAS, TTC21B, RSPH1, EHMT1, COCH, PLAA, SPTBN4, DPP6, SLC25A22, COL4A2,
ECHS1, MCCC2, AP2M1, BAG3, BMP6, TBX5, CD46, ATP6V0C, CYP24A1, ACTN4, RAPSN, MPDU1, NR1H4, SLC46A1, EPHB4, PLA2G4A, THRB, CLRN1, SLF2, IFT80, FREM1, SNRPE, ARIH1, MICU1, PAPPA2,
SPEN, BBS1, EI24, MSH5, PHC1, TGM1, TSC2, CLN8, LEFTY2, HSD3B2, TEFM, MBTPS2, MYH10, ATP1A3, GLMN, FOSL2, PLOD2, PYGM, ZNF513, PNKD, BLM, PADI3, KRT86, PRKG2, DNA2,
HSD17B4, SDHD, SLC4A3, COX15, PRORP, DBR1, ERLIN2, SCN9A, LYRM4, ZC4H2, SLC17A9, MTM1, RAB7A, EP300, YY1, FLT3, F13B, XPA, NFU1, DNAL1, CASP10, LYZ, TOM1, DNAJB6, DSPP,
TLCD3B, SDHAF2, NBN, PLD3, MINAR2, IL2RG, SCN5A, AIPL1, FSHR, PGAP2, MT-CO3, FASTKD2, LIG1, MYCN, TGM5, HACE1, TRPM4, CPS1, DYNLT2B, GUSB, REEP2, DOCK11, HTRA2, MYOCD, TCF3,
MAFB, DOLK, SATB1, MAN1B1, ATP11C, NGF, SMC1A, BTK, SMN2, GON7, CRIPT, MVK, MIB1, PRDM8, ZNF341, BAAT, GDF2, CFAP52, MMADHC, NHLRC1, GRAP, NKX2-6, TSPEAR, GEMIN5, GANAB,
DBH, H4C2, IL17F, IFNGR1, MFAP5, STAT2, TBL1XR1, LARGE1, RPL10L, GZF1, COL27A1, PUF60, TFRC, SLC30A9, WNT10A, PSMB8, PCYT2, EMP2, WDR11, TECRL, PRDM6, NBAS, BANF1, ASH1L, MAB21L1,
PGM1, DPF2, NRL, PNKP, RRAS2, GLDN, CIB2, STING1, OPTN, SGPL1, LDLRAP1, ALDH3A2, NDUFAF8, SNAPC4, RBM28, GNB3, HPS5, PLCD1, SMG8, PHF6, BRCA2, ACR, ADA2, BRAT1, CHD7,
XPNPEP3, CFB, SLC13A3, GFER, GAN, DBT, FOXE1, GLDC, ACTG2, LRP2, TCAP, ABL1, DCLRE1C, EXOSC2, TMPRSS6, AKT2, FOCAD, SEL1L, CACNA1I, MARS1, TPH2, IRS4, TRAPPC11, DNAH8, FBXO31,
OPN1MW, MT-ND4L, PCARE, CTNND1, PSEN2, ARHGEF10, ELOVL1, FBXO43, RPS19, ASAH1, DCX, UROD, IFT27, EDA, FGF23, TRIM36, PRPS1, TBP, NAA80, MPZ, MCM5, TMEM147, PISD, GDF1, FRZB,
SARDH, RRP7A, COX6B1, PCDH12, MRPS14, HNRNPU, FOXI3, CACNA2D1, TUBB4A, SCO1, GFI1, DIABLO, RPL5, BICC1, RFT1, CTBP1, RHOBTB2, PKD1, PDE6C, SYNGAP1, DACT1, PMFBP1, ETFB, LRRC8C, SLC25A11,
ANOS1, C1GALT1C1, MERTK, HEATR3, PIEZO2, IL6ST, TNFRSF11B, ANO10, PPP2R5D, DYNC1I2, H4C14, MAPKBP1, OXGR1, CD55, RSRC1, TMEM240, JAM3, GJA8, PHF8, DHFR, OGT, COL4A4, DNM1, DAGLA, POU1F1,
CHN1, HDAC4, FARSB, MCM2, COA6, SLC34A3, RHAG, MAPK1, CRBN, C4A, ERCC5, PDGFB, SCNN1B, WRAP53, ABCB6, PIGL, ATP13A2, SMAD6, GP9, PPP3CA, PDE6A, MAFA, APOC2, HARS2, AGO1,
PUM1, LCT, TNXB, LARS2, MYBPC3, TGFB3, DDX41, PHYKPL, AXDND1, KRT12, PLOD3, P4HB, FADD, ABHD16A, ZMIZ1, SPNS2, KBTBD13, SLC30A2, DUSP6, RLBP1, GGPS1, TWF1, ACTB, DLX5, FKBP10,
GATAD1, MTTP, RHBDF2, APP, CEP295, BMP4, GDAP1, MACF1, UNC80, SALL4, PPP1R21, GOSR2, USP27X, DNAI1, ITPR1, SMAD2, SLC25A19, EPRS1, CUX2, CARS2, TNFAIP3, RRAGD, LRRC56, VPS13B, BAG5,
HOXB13, PDE2A, GNAL, PNPLA2, GCH1, SPTBN1, DCHS1, COG2, H4C8, FGF3, POR, RFXAP, COPG1, CDH15, TSEN54, NDUFAF6, RASA1, MAP3K7, SURF1, RNF213, SOD1, UNG, PRDM10, ATP6V1A, MCFD2,
KRT25, TGM6, NOBOX, ZFYVE27, MAPK8IP3, POC1B, NPR2, VWA8, STXBP2, PLXND1, GABRB2, KIF22, KIF3B, SLC3A1, CD59, ERF, PRKN, EOGT, TACR3, RAD51, TMEM67, ZMYND8, CNOT3, MXI1, APPL1,
MSRB3, NEK10, NKX2-5, TFAP2A, GUK1, QARS1, AICDA, L2HGDH, PET117, UBA1, TCF4, LYSET, MYORG, CEP55, ACAD9, ANTXR2, NCF4, ARSL, RHOA, SEMA4A, KASH5, AHDC1, KIAA0825, PDHB, MNS1,
ZBTB20, TYRP1, FAM20A, ZSWIM6, CASQ2, FOXE3, DOCK3, ZIC3, H3C4, LHX3, WASF1, BCL11A, UPF3B, BNC2, DHCR7, TUBB1, TSEN15, RIGI, DNAH17, PAK1, APOLD1, RPSA, MTHFS, TBK1, TBCK,
POLR3B, SLC35A1, REEP1, RET, PARS2, GNAI1, HOXB1, PUS7, RARS1, TTC5, RFXANK, COL6A1, PAX1, FLII, ADGRE2, AMFR, EGLN1, DHX16, FANCI, UGDH, ZFYVE19, INPPL1, IFT56, CD28, PPM1D,
C5, COLGALT1, KIF5A, EYA4, SHOC1, KDF1, GIPC3, KRT81, PLCZ1, COX11, ASPRV1, NEUROD2, PCDH15, CBL, PDGFRA, NPRL2, AQP4, POLA1, SLC4A11, PGAP3, MLIP, GBA1, USP53, KCNT1, HPD,
CSNK1D, PIGT, FGF12, NLGN1, CNOT2, GREB1L, SMAD9, NDUFAF2, CFAP61, DYSF, WWOX, GRXCR1, RPS26, CERT1, ASPM, SELENOI, MRAS, NFASC, ATP5F1A, FRMPD4, NOTCH1, EIF3F, SPRY4, CDC6, MGA,
CFAP57, ATOH7, SMC5, PJVK, GNPTAB, TOMM7, HADHA, TTI2, IRF6, TCF12, SLC25A21, MAP2K3, SPI1, PTH1R, LMOD2, ABHD12, FAH, ACTG1, CRADD, COPA, GRIN2B, APOB, PORCN, GAA, KRT2,
KDM4B, MID1, SLC6A17, MED12L, MAP3K20, GOLGA2, VARS2, AGTR1, POGLUT1, COA5, LEMD3, SRPX2, NECTIN1, SIX5, EXT2, ERMARD, LNPK, LIG4, CHRNB1, MINPP1, RTTN, RAG1, TPM2, SNX14, RSPRY1,
NR3C2, UBE2T, IGF1R, OAT, NPHS1, SIN3A, ESAM, CACNA1E, ORC4, GNA11, NDUFA6, PDGFRB, DPYD, ZFX, HS6ST2, COL9A2, MTPAP, BAP1, EHHADH, TUBB2A, FDPS, MIEF2, GCGR, BRDT, MEIS2,
TBC1D2B, WARS2, PKHD1, PRKD1, UFSP2, TMC1, DDR2, AHSG, GGCX, GALNS, TONSL, PIBF1, DPY19L2, PLCG2, FBXW7, SREBF1, CLDN14, MORC2, WDPCP, MMAA, OPCML, PPP1R3A, ALDH7A1, CYP19A1, TBC1D8B,
GRM1, SLC38A3, KCNK4, RORA, BSCL2, ZAP70, LAMB3, TENM4, OSMR, RORC, ZBTB42, SIX3, GLUL, CTNNB1, COL4A6, RAB11B, MSH2, IDUA, SUFU, HAVCR2, GATC, POU4F1, WFS1, ALG11, POLR3A,
DSG4, CLDN16, ZDHHC9, CEP83, ACTC1, FLAD1, ATRX, AIFM1, PARD3, OPA1, BRIP1, TRIM32, PDE6B, EIF4G1, ACVRL1, IFT81, DDX6, F10, PIGO, DENND5A, PAX2, KANSL1, FANCA, FDXR, PROK2,
CFI, SPTLC2, SVIL, FGF14, DSP, CSF3R, VAX1, SHH, DYNC2I2, LZTFL1, MBOAT7, RNF13, GUCA1B, ARMC5, GREM2, CFD, PRRT2, ABCA12, SASH3, TBX18, HNMT, RNF125, SRP72, PRPF6, FBXW11,
CIZ1, ALX3, GFRA1, THOC1, DPM3, ATP5F1E, KLKB1, SEPSECS, TIMM22, MRTFA, MAK, GDI1, EPM2A, RALGAPA1, PHIP, BRCA1, MYF5, GP6, CNKSR2, KRT6B, SMC3, FGG, ATP2B3, EXOC6B, CTLA4,
IARS1, GSX2, PCYT1A, GABRA3, VPS13C, RRAGC, CFAP58, TNPO3, POLG, ZNF407, ALG6, SOHLH1, GNRHR, ZFP57, VAC14, RELA, WDR81, SLC2A4, HCRT, TSPAN7, KCNJ8, SLC45A2, GLE1, AAAS, PLEC,
NTNG2, CACNG2, SLC39A7, UGT1A1, PRR12, SIAH1, SLC13A5, PNPLA3, TRAPPC6B, DNAJB13, HNF1B, PEX26, ACP5, SCARB2, PRMT7, PAX7, AHCY, NUS1, MC2R, TJP2, SMPD1, NPHP1, SCN2B, KRT10, GHSR,
RPE65, SUCLG1, PGAP1, HOXD10, POMGNT2, CENPE, KRT17, ALPL, SPR, TBX19, MAD1L1, SSBP1, ALAS2, AGT, ATP11A, CORO1A, ARL2, GLB1, CUX1, GABRB1, PMPCA, MPEG1, CA8, MT-ND2, SLC4A10,
FLT4, TRAPPC2L, TRPC6, TPP1, IRS1, NCAPD3, GLRA1, ALKBH8, MT-ATP8, PITX2, H3C2, SMARCE1, MT-CO2, IL10RA, FXN, CHD1, ALOX12B, FXYD2, GUCY2C, YWHAG, GPR143, VSX2, CDH23, FITM2, CFAP300,
HSD17B3, DNMBP, ANO5, TOE1, STAC3, CABP4, SCYL2, PAX6, CCDC22, EPO, FAM111A, WDFY3, GATA4, SKIC2, SLC9A9, CTRC, ZC3H14, SLC12A1, ATR, SMARCC2, AOPEP, CHST11, MEF2A, NANOS1, CEP152,
RAB32, MED11, ALB, HMBS, TUBB6, ZEB2, KAT5, B4GALT7, GCM2, ERI1, ERBB4, STK11, SNX10, MMACHC, ITGB3, DHX30, GRM6, HEPHL1, FBXL4, SLC2A10, HLCS, ABCC2, CBX2, ZMYND10, UPB1,
UPK3A, HOXD13, NHERF1, KLK11, CA4, C3, TBR1, FANCE, EXT1, SPTLC1, GALNT3, SLC25A15, FBXL3, ENG, EGFR, KRT6A, KCNT2, FZR1, CPOX, TIA1, MRPS23, CRB1, ABHD5, FLNA, SLC20A2,
APTX, EVC2, SLC6A2, NR0B2, TPP2, GLRB, PLN, FBLN5, WNK3, NDUFS3, CDH2, KCNU1, SLC19A1, LSS, BRPF1, H3C10, HSD3B7, WRN, CAPN1, ROM1, DNASE2, NDST1, NUP205, STXBP1, ARL13B,
PGK1, SEC63, RSPO4, FTO, PURA, PPA2, TREM2, CACNB4, MALT1, KCNJ2, NHLRC2, PRRX1, TGIF1, SLC25A32, DGKE, SLC5A7, RIPOR2, TPM1, AMPD2, DRAM2, NAA15, PTPN22, MTO1, P3H2, NUP107,
ZBTB11, P2RY12, ERAL1, RNF216, PATL2, ATPAF2, GCNA, SCN3B, CD96, GJB6, ETFDH, SKI, CHST3, MNX1, ADA, MATR3, F11, ERCC3, CACNA1B, ECM1, SMARCB1, IARS2, CRYBA4, PCCA, PLCE1,
POMK, DHX9, TMEM107, NECTIN4, SASS6, MECP2, PPP2R3C, CRLS1, TRIM71, NEXMIF, BPTF, MECOM, ALX4, DLD, MAP3K3, KLHL22, MBTPS1, TFE3, BICD2, PSMB9, NR5A1, MRPL12, MEGF8, KCNJ5, UNC119,
PTH, H4C12, PALB2, CANT1, UVSSA, DHH, FGD1, CYB5R3, YARS1, COQ2, CHKB, SLC5A2, NUP85, MDH1, CCDC62, ATP6V1E1, WT1, SACS, DMD, MYH2, TANGO2, LAMA4, NHEJ1, IDS, TUBG1,
CD79B, SLC5A1, DYNC2LI1, AMPD1, KCNJ6, CUBN, H3C1, CCNK, POLR1D, EIF2AK3, FGA, SCN4B, GSN, PINK1, MAG, RTN2, MTMR2, CYP11A1, DYM, AKAP9, PIEZO1, GET4, SLC22A12, CARMIL2, P4HA2,
RARB, EFEMP1, WLS, EIF2B4, SNIP1, ITK, FGF8, PTS, GSR, PHGDH, GUCA1ANB-GUCA1A, AR, FIBP, RFX5, IL37, COX6A2, ZNF668, CHST6, ESCO2, SLC52A2, GOT2, SOX10, DALRD3, MYH14, SOX2,
DOHH, TTC8, GBA2, SLC16A1, ELP1, NCAPG2, TXNDC15, PMVK, JPH2, CFAP43, NDUFB10, BRD4, EGF, SYT14, NDUFA12, STX3, PLCB4, KCNH1, PPP1CC, SLC4A1, HIBCH, RAF1, COL7A1, SCN1B, ZFP36L2,
ACADSB, KCNA2, LTV1, PEX10, SMARCAL1, MKKS, AGR2, UROC1, CAV3, RBL2, TMCO1, ACTL6A, TASP1, CSGALNACT1, RELB, FNIP1, PAX4, FAM149B1, MAP3K14, FSHB, CALM2, PIGG, HSF2BP, DES, COLQ,
CHSY1, SLC25A20, DNAJB4, LDHD, UQCC3, NODAL, FRMD7, VPS13A, SPATA22, SGCD, ZNFX1, ECEL1, WDR35, DDX11, LARS1, ILDR1, ELF4, CDT1, CALM3, PLD1, MED13L, TAFAZZIN, TTI1, HTT, LRIT3,
RXFP2, NEU1, ZEB1, MOG, TBX20, WDR4, KIF26A, SLC6A9, ENAM, CSNK2A1, ATP6AP1, CHRNB2, SYN1, PADI6, PI4K2A, TINF2, SCN2A, TERB1, VPS45, CDC45, C1QTNF5, BPNT2, LMOD3, EDARADD, IFT74,
CPSF3, CCN2, PLA2G7, PXDN, GLYCTK, ANLN, SLC35D1, HACD1, PRKG1, PCCB, MVD, TRMU, BCORL1, CTSA, SLC25A13, SBF1, PYGL, TARS1, WAS, SACK1H, TMEM151A, CYP27A1, SPTSSA, CEP120, LTBP3,
PSMB4, PDZD8, TMEM126B, GYS1, MT-ND5, SAG, KCNJ1, PIK3R2, DHX37, TCP1, ESR2, PPP2R2B, ARSG, IL1R1, HYAL1, MMUT, FBXO28, ATAD3A, IKBKB, PIP5K1C, SLC27A4, CD36, GNMT, SUMF1, CAMSAP1,
PLCG1, NEUROD1, SYT2, NPC2, NOS1AP, TALDO1, BGN, EIF4A3, ZNF335, SPIDR, IRF7, IL21R, MCIDAS, KLHL24, AP1B1, UBE3B, BMPR1A, HOMER2, CD27, CFHR5, CLDN19, CABP2, FLNB, COL9A3, MCAT,
BMP15, KLHL3, KPNA3, ADGRG2, NAE1, IL21, COA8, CYP26B1, DOCK8, NDUFA10, PPIL1, GALNT12, CST6, ARV1, RPL35, BLTP1, ATP2A1, NUDT2, TNC, SNTA1, DDX3X, C19orf12, COL5A1, HOXC13, HERC2,
PCK2, POMGNT1, NSDHL, B3GALT6, SHOC2, PLXNA1, AUH, CTNND2, PAK2, PEX13, PRICKLE1, RPL3L, C3orf52, APOE, MAP2K2, TLR7, ALPK3, MSH6, DZIP1, PPP1R13L, C1QC, LHX4, RNPC3, PAK3, SLC6A8,
NAGS, MMP13, RAC2, SLC22A4, TPRKB, GCLC, RALA, CRYBA1, MYH9, GAD1, GABBR1, S1PR2, CARD11, ITGB4, DSTYK, NAA20, GPATCH3, CTSF, HPRT1, EIF2B2, RNF170, EFNB1, TBCE, ZMYM2, HOGA1,
HGD, SLITRK2, SDHB, ATP7A, TRPA1, HR, TIMP3, CARD8, FMO3, AMMECR1, FOXRED1, ADAMTS10, CBLB, CDK8, LMAN2L, MFRP, TECR, NT5E, BMP2, MRM2, SCRIB, THPO, DNAH5, FBXO7, IMPG2,
CLCNKA, VPS53, VPS13D, WNT2B, RHO, CRPPA, ANK2, SASH1, CSF2RA, NR4A2, GPNMB, TNFRSF4, SRCAP, LIAS, ERLIN1, NR0B1, FUS, GLI3, SPAST, KRT85, ROBO1, DHPS, MBNL1, RPL18, RNASEH1,
CACNA1D, CARD9, XPC, NDUFAF3, MPI, FIG4, ALDOA, CCM2, ABCB7, SERPINA6, ZNF808, TUBGCP2, SEPTIN12, CBLIF, TNNI2, FLVCR2, FA2H, LONP1, FGF10, CPLANE1, RABL3, PPP1R12A, NYX, PNLDC1, MYD88,
CYP17A1, ABCD1, SLC6A1, TICAM1, REPS1, MCCC1, AARS1, TAT, NCAPD2, IFITM5, MRPL3, MTHFR, ACTN1, ANGPT2, CDAN1, LDLR, AMHR2, PIGC, SCN1A, EED, SF3B2, INPP5K, MYMX, ATP6V0A1, TUBA3D,
MYL4, H4C9, SUCLA2, AVP, CACNA2D2, SPARC, CA12, SOS2, CACNA1A, ABCC9, KMT2C, EIF2B3, FBN2, TSPOAP1, IRF2BP2, MAOA, PC, XDH, DOCK2, EPHB2, TRAK1, TAB2, ATAD1, IL12RB1, MPLKIP,
LYN, ITPA, SLC1A4, MLPH, CYP21A2, ACKR3, TNFSF11, SERPINF2, CALM1, KCNJ13, ACO2, RNASEH2C, ZNF711, TRPM6, CFAP53, RRM2B, TFAM, CTSC, PRPF8, CYP2U1, EPAS1, MT-ND6, DDX59, RAX2, ARHGDIA,
ESRP1, WDR19, CNNM2, GNAO1, LIM2, ARFGEF2, KDM5C, MSN, GLA, NEDD4L, BICRA, FBXO11, NTRK1, EGR2, EYA1, TMEM43, TMX2, VARS1, MTR, DTYMK, RTN4R, ETV1, TTC7A, MT-ATP6, PMP2,
SLC41A1, KMT2B, CSTB, EFHC1, CNTNAP1, KCNC1, GJA5, MAGT1, CASP8, BRAF, SEPTIN9, TSPAN12, ATP6AP2, LDB3, SNUPN, BRF1, POGZ, CHRNE, LRP5, RELT, CLMP, RBP3, GPC3, GAB1, STAT1,
FERMT3, PNLIP, EVC, INS, RTEL1, MT-ND4, EDAR, POLG2, DICER1, TARS2, MST1R, MAGED2, NPHS2, INPP5E, USH2A, UBE3A, TUBA1A, YRDC, KIF2A, MT-CO1, VAMP1, FGF16, NAGA, GIGYF2, C1QBP,
SOST, FARSA, PAFAH1B1, EXTL3, LRP4, TUBB, NOL3, AKR1D1, BCL2, KNG1, CNGA1, IGSF10, SLC11A2, IFT140, VPS16, TNNC1, MOS, SERPING1, CHRND, PRSS1, ALG5, MEI1, PER2, JAK2, TMEM231,
YME1L1, ST14, TNNC2, MAPT, KL, CRYAB, COL1A1, INTS1, CLDN10, SPEF2, DPP9, SEC23A, PITX3, NF1, NR2F1, GALC, ST3GAL3, OSGEP, CCIN, MFSD2A, HAMP, PMP22, KCTD13, GALK1, GPR68,
GATA3, OCA2, CTH, TRAF3IP2, VCL, H3-3A, CFL2, MT-ND3, EMD, PLA2G5, CHMP2B, USH1G, NAGLU, RP9, NPHP4, SAMD11, KRT6C, NTRK2, ACOX2, PGM3, LZTR1, MPO, TEX11, SAR1B, KCND2,
HADH, C14orf39, TNFRSF11A, NFKB2, RAB34, GHR, MT-ND1, PRNP, KCNC3, UNC45B, ACBD6, ABCG5, GNPNAT1, CASQ1, DLG4, GPR101, DAAM2, FZD4, PHKB, NPPA, NAXD, DNAH10, SPRED1, CLP1, NUP88,
KRIT1, LAMB2, TIMELESS, ITGB2, VPS33B, IER3IP1, GBE1, TIMM8A, NFIB, VANGL1, PRSS56, POLE, TCEAL1, BFSP2, OTC, RACGAP1, ABCC8, PLS1, SCAF4, B2M, PHOX2B, ATL3, CDCA7, LMX1A, PNPO,
VKORC1, MED13, ALG12, CAV1, MPV17, APOA1, DSG2, POLR1C, PLEKHM1, TET3, PIGA, TSR2, PDYN, MAP1B, PDE4D, GPIHBP1, MAT1A, ASS1, NUP188, ESRRB, BUB1B, MYO15A, OTX2, KCNV2, NEB,
MEF2C, CREB3L3, PTCH1, KIF5C, KNL1, PHKA1, CTCF, F12, TBC1D24, CFAP418, FCSK, IL11RA, PRKAG2, TSC1, CCDC88C, STRA6, HSPD1, PYROXD1, UQCRFS1, JAK3, HNRNPA1, CTC1, WEE2, HCN2, IRF1,
CEP85L, LAMA3, MMP2, TYR, KDM1A, SH3TC2, FTSJ1, EFEMP2, SLC28A1, MRPS7, C2, ADD3, PRPF4, SMAD4, SMCHD1, CDON, GMNN, AEBP1, WDR73, SLC9A7, HSPA9, SOX9, CAPN3, MDM4, EPHA2,
ANK1, CYP11B1, KCNC2, CYP4V2, MAPKAPK3, IGFALS, FGB, F2, DAO, CDK19, DNMT3B, FZD6, PNPLA1, FERMT1, ZNF862, UCHL1, PKD2, KCNK9, MTMR14, VPS4A, WDR45B, ARFGEF1, THAP11, DIAPH1, F7,
ELANE, KCNMA1, H3C3, VPS41, GPD1L, FGF9, DDB2, RUNX1, CFAP410, PSTPIP1, CCNO, CT55, PRKAR1B, KLHL40, LAMP2, PIKFYVE, UBR7, EXOSC8, GP1BA, ADSS1, MAP2K1, HERC1, IRF8, TTPA, TRPV3,
ACER3, HNRNPDL, DGAT1, SARS1, SIK1, RAB33B, FOXC1, IGHMBP2, CHKA, ANKS6, CHEK1, TRMT5, SYT1, IRF4, PEX3, PEX2, PUS1, FKBP6, MIPEP, DEF6, CAPN5, LHCGR, KAT2B, TREX1, TNNT3,
SOX18, BCL10, FAT4, SERPINI1, DIS3L2, ALDH6A1, PRPH, RPL13, FKTN, LMX1B, PABPC1L, MAD2L2, PTHLH, ATP8A2, SPRY2, EIF2AK2, PHF21A, PTCH2, MAPK8IP1, GNAI3, TNRC6B, BLOC1S6, POMT1, NUP155, NUP62,
SEMA7A, AMPD3, MEN1, RUSC2, RAB39B, BIN1, OAS1, H3C8, RAC3, SECISBP2, ZFPM2, GLRX5, KARS1, DAP3, LITAF, TRAPPC12, FGFR3, MSMO1, EEFSEC, NR3C1, H4C3, NCF1, CA2, KIF21A, SYNE2,
ENTPD1, INTS8, CELA2A, PIWIL1, CNGB3, KDSR, SRSF1, TULP1, MME, CNGA3, SLC22A5, EDC3, POU4F3, STAR, MPC1, PSKH1, KERA, ALG3, NLRP1, KRT75, KANK2, VDR, SLC19A3, KCNA4, RPL21,
APOA4, VPS37A, TRPM7, GMPPB, AIMP2, CPSF1, COL5A2, SLC26A4, CUL4B, ST6GALNAC1, PROM1, GYS2, BCAT2, VPS51, SLC25A24, HMGCR, NKX2-1, TTC29, LSM11, TRHR, GRIA4, F13A1, PRDM5, SLC12A5, SDHAF1,
SLC25A1, FLNC, TBXT, CSRP3, PLAAT3, CYBA, KCNN3, EBP, GALM, NPC1, EARS2, BBS2, COX4I1, GLRA2, CHRNA1, NDUFAF5, CHMP4B, PFKM, WNT7A, TCTN3, GTF2E2, TRIM44, DGUOK, ZP3, THOC2,
CRB2, SCN11A, PPP1CB, SPRTN, KAT8, TRIP12, NRTN, DCLRE1B, UFC1, IPO8, SPINK1, WASHC5, PIGV, ARHGEF18, SEC23B, PRICKLE3, F8, PRPF3, OARD1, SLC26A1, SON, CCT5, NSD1, IRF3, CYP27B1,
MOCOS, PROKR2, FOXG1, AMACR, NIPBL, SLCO2A1, REN, GDF11, STN1, SLC7A6OS, PAX8, CFAP45, PCGF2, NSUN2, MTRFR, C9, CD40LG, SETD1B, PPP2CA, TRPM1, SOCS1, RAB3GAP1, ATL1, SP6, ERBB2,
ARL3, SCO2, WFDC2, OTOF, CTNS, NUP37, SHQ1, SLC39A14, HFM1, POLH, MCM8, ING3, SOX4, DNAJC12, GTF2H5, PIK3C2A, FOXP1, NOG, KRT83, PDSS1, KCTD17, POLR1A, KRT13, MYOD1, HID1,
ADAMTS15, SNAP25, HMGCL, TRIO, CHD2, ADH5, OPA3, PROP1, GJA3, HNRNPH2, EIF2AK4, PRIMPOL, DNM1L, PEX5, KRT3, CIITA, PANX1, NNT, TWIST1, LIPT2, F5, DMXL2, CYLD, SCUBE3, RPL10,
PIGH, PRKACB, EYS, LIPC, WBP2, GNS, H3C12, FHL1, CASP2, ASCL1, LAMA5, MLH3, WNT4, L1CAM, STAT5B, FGF13, C2CD3, CEP250, NSMCE3, ALAD, YARS2, PKP2, RPGRIP1, RARS2, SULT2B1,
TMEM106B, FEZF1, RCBTB1, CRYBB2, UBR1, LMNB2, GSTZ1, RAP1B, CBS, UQCRQ, PKLR, ALG14, SLFN14, DEGS1, RHOG, SRP54, DYNC2I1, PCSK9, MUTYH, IQUB, ATP2B1, IGF2, GPC4, INTU, HSPB1,
ASPA, TTR, MASTL, ALG9, ABCB1, PTPN11, SLC35A3, DNMT1, TLR3, MTFMT, PBX1, DCPS, PHKA2, GCNT2, POLRMT, AXIN1, LAMC3, GATA5, ALDH1A2, TMEM163, KIAA0753, UBE2A, THRA, UBE4A, CNNM4,
POF1B, ADPRS, PSPH, ADGRG6, RPGR, SNRPB, COL9A1, BNC1, GEMIN4, NAPB, TGFBR2, SNRNP200, KCTD15, GP1BB, NPR3, SLC32A1, PNPLA6, GPD1, RTN4IP1, STAB1, CLCN2, H3C6, QDPR, ALG2, AHR,
ASNS, CRNN, UROS, ROR2, TBL1Y, IFT122, IMPDH1, NDUFA1, SLC34A2, UQCRC2, GRK1, VPS35L, ANO3, APC2, PCSK1, PRPF31, SRY, CLCN1, NDUFV1, CEP112, TAF6, SLC10A2, KISS1, SLC19A2, ANKRD11,
PRPH2, CLRN2, PTPRC, GALT, GUF1, SMARCA4, SGCG, TMEM132E, CIC, KNSTRN, TLE6, CLCNKB, MED25, JUP, CDC42, CPA6, TSFM, GH1, LDHA, COL10A1, SI, ROBO4, MGME1, CTNNA2, AQP5,
C7, BMPR2, DUT, FLRT3, POLD1, PAX5, COL17A1, IQCN, CHRNA2, PPP2R1A, ITGA2B, GNRH1, HUWE1, RP1, MFSD8, FH, ATXN7, FBP1, PSMC3IP, BSND, WBP4, KIF11, LFNG, HOXA13, LRP6,
KRT9, PAX3, WDR26, SLC7A9, GDF15, NTN1, XK, RGR, MSL2, ANXA11, MAN2B1, CYP2R1, BEST1, AGA, FAR1, TCF20, BACH2, VHL, SLC17A5, NSUN3, TBXA2R, SLC18A3, TRAF7, FZD2, PRKCSH,
THUMPD1, NSF, GK, EPS8L3, LTBP1, KCNQ1, SLC33A1, TCIRG1, TCOF1, PTEN, ARL2BP, EPX, RPL35A, ARL6IP1, RNF31, NLGN3, DNMT3A, TBX4, DNAJC30, CTNNBL1, CDK13, MYO9A, SGSH, EMG1, DCAF8,
TYMS, ALG1, SGO1, SRRM2, HBB, ABCB4, ERCC6, MOV10L1, ACY1, HPGD, LIG3, GUCY2D, CFAP65, KRT16, MYBPC1, CATIP, MTSS2, AGRN, NCKAP1L, RSPH4A, RFWD3, PHOX2A, ADAM22, CHD4, CADM3,
TRIOBP, KYNU, KLF11, PTCHD1, MASP2, TELO2, AKT1, SCNN1A, MRPS22, TP53RK, FAN1, LRRC23, KIF23, NANS, RLIM, HRG, TPM3, COMP, RAB5IF, MDH2, COLEC10, GABRA2, SPACA1, DNAH2, IGLL1,
ARPC5, TGFB2, FOXC2, VPS33A, TG, ETV6, TLK2, FOXJ1, CASR, GET3, ACTA1, MYRF, MSTO1, SPRED2, PGM2L1, KISS1R, SIL1, VWF, TRMT10C, LAGE3, C8A, MYOZ2, EIF2B5, IVD, SPTAN1,
DDHD2, TNFRSF1A, FOXL1, SRD5A2, FANCC, TMLHE, FECH, LEP, DHCR24, H6PD, RFX7, ATIC, GFPT1, SLC24A4, HINT1, CYCS, GABRA1, ZNF142, CLN6, ALOXE3, MMAB, FN1, TIMM50, TECTA, SLC25A4,
ARF1, SEMA3A, GNB4, CDKL5, KCNJ11, BCS1L, ACAT1, ITPR3, CLDN2, CEP290, LRP1, FRA10AC1, CCDC47, SMO, SUN5, USP45, CPAP, B9D2, KIF20A, KCNJ18, FGFR2, NSMF, HAAO, KCNH2, SCN8A,
HPS1, EIF2B1, EML1, KRT18, GRHL2, FBXO32, PDE10A, TNNI3K, CACNA1S, COL4A5, HDAC8, PIK3R5, ERCC8, NDUFS2, DPH5, PIGP, NUP133, TOGARAM1, CSF1R, CEP78, SOX6, ALDH2, HNRNPA2B1, POLR3K, CXCR4,
CRYBB3, AQP2, STAG1, BCOR, IHH, SGCE, MRPS28, ADCY6, FAM161A, ATN1, SUOX, HAX1, RBPJ, PIK3R1, LIPH, KCNK3, DNAAF5, TDO2, B9D1, SRD5A3, PHKG2, NDUFB9, TSEN34, KIF1A, IKZF5,
DRG1, SPTA1, MYZAP, CLCN3, GJB2, NF2, RBSN, DLL4, FGFR1, VAPB, USP9X, F9, ARSA, NCDN, LCP1, COQ6, UBA2, DLST, STIM1, KCNA1, TGDS, CYP7B1, TMPRSS3, ARG1, ARL6,
GJB3, MSH4, ACD, CASK, GAL, SCNN1G, ROR1, TRMT10A, ADARB1, SAMD9, NAXE, MARS2, MMP14, APOA5, FAS, ING1, WIPI2, EPG5, SLC25A12, NSUN6, GDF6, SLC16A12, DNM2, JAGN1, CRTAP,
PRF1, SLC52A3, DNAJC6, LHFPL5, ACVR1, THAP1, ABRAXAS1, DOT1L, BBS5, ADAMTSL2, GSS, RIMS2, SCN4A, EIF4A2, BCHE, PDE3A, PI4KA, TPR, CYB561, JPH1, DOK7, RIC1, TRIM2, KLF1, IL17RD,
SFTPA1, RIPK4, LRAT, INSL3, CHEK2, UGP2, SYNE1, RYR2, CHD8, GJB1, NPHP3, IFT172, RP1L1, GATA1, DDC, XYLT2, SEC24D, CYP11B2, NEK8, SIK3, RAG2, PIK3CA, ADAMTS3, SIX6, LARP7,
HRURF, RNH1, MCOLN1, KHK, DYNC1H1, CEBPA, MYO5B, H3-3B, MKRN3, WBP11, DRC1, AGPS, SOX17, ADAR, IFT54, MT-CYB, CFP, SGCA, RECQL, PROS1, CIROP, SGCB, PCNA, COL12A1, YIPF5,
COL25A1, MYMK, TGFBI, ATG5, CPLX1, NUP93, ATP6V0A4, UBAP1, ENPP1, NDUFS6, STAT6, LMNB1, NOTCH2, AVIL, KCNN4, ATG7, NDUFS8, TNFRSF13C, TRAF3, EZH2, ACTL9, ITGA3, CPT1C, ASL, ITPR2,
NT5C2, COASY, ACADM, ADGRL1, CLCN4, PLCH1, HOXA2, LRRK1, DPYSL5, ASB10, PARN, PRDX3, BRWD3, SLC39A4, C1S, QRICH1, PIK3CD, KIRREL3, G6PC3, PDZD7, B4GAT1, RAD21, NRCAM, ABCB11, NFE2L2,
PRUNE1, SELENON, TMEM63C, ORC1, OCRL, KRT71, PAPSS2, ZNF644, COA7, GDF3, MYO7A, EIF5A, CDIN1, CDC40, MUSK, GGT1, CRYGC, HMGA2, BMS1, IDH3B, PAM16, CAMK2A, ATP9A, STAG3, ATP6V1B1,
MID2, ALG13, IL7R, LTBP2, B4GALT1, ATP1A2, ALK, HPDL, TBCD, GNAQ, GABRG2, MOCS1, EXOSC3, RBM20, LMNA, POU3F3, NDNF, TSHR, CDKN1C, IRX5, AFF4, AFF3, CYBC1, RAB23, GYG1,
ASPH, SPECC1L, EIF2S3, TRIT1, EMILIN1, COQ8B, GINS1, MC4R, HMGCS2, MYOT, ELP2, IKBKG, HNRNPH1, COL3A1, PFN1, GNPTG, MTUS1, SNF8, APC, ADAMTS13, CACNA1F, SLC30A10, GNPAT, THOC6, HELLS,
NDUFA9, P2RX2, GCDH, SLC25A38, MN1, ABI3BP, RFX6, TYMP, MBD4, SMAD3, GABRB3, CD70, CLCN6, SETD5, PTDSS1, THSD1, B4GALNT1, KDELR2, IFT52, TPK1, APOL1, MARK3, COQ4, RHOH, STAMBP,
UBQLN4, FGF17, KCNE2, CD8A, PDE8B, MYH7, TMEM63A, USP8, CYP1B1, MITF, NEFL, ATP5PO, FERRY3, SLC5A6, KCNN2, HARS1, P4HTM, UCP3, FMR1, SLC5A5, NEK9, CRYGD, AP1S3, HMCN1, TRNT1,
NDUFS1, ANGPT1, PSMB10, CREBBP, KRT14, TPM4, FBN1, HYLS1, TFG, SLC39A5, SLC6A6, PI4KB, TBX21, ZSWIM7, CDH11, MRPS34, POP1, RS1, BMPER, SMPD4, SLC9A6, HBA2, LBR, ABCA2, PIGS,
AGO2, MYO3A, WDR62, MCM10, NARS1, KCNQ2, OXR1, TUFM, GABBR2, PDP1, PRKACA, PSAP, GPHN, MAST3, LINS1, TPO, LMBRD2, ABCG8, FAM50A, ITGB6, RAX, MPL, RXYLT1, CEP164, EFL1,
SETX, CDC42BPB, COX14, ACTL6B, COX16, GPRASP2, NIPAL4, EBF3, SOS1, SLC38A8, ARR3, RDH12, SLC17A8, SHOX, ERCC2, PRCD, SCARF2, ELOVL5, PIDD1, IQSEC2, TTC21A, RAB27A, KLHL41, CEBPE, CHRNA3,
NEMF, GJA1, NIPA1, DHTKD1, CCT3, ADSL, KIDINS220, PIGW, CCNF, SLC12A6, NALCN, GJC2, CRX, CCND2, SIAE, OGDHL, RAB3GAP2, MEIOB, SORD, SLC36A2, CDK4, SZT2, SMARCD1, RNASEH2A, LRRK2,
TTN, COL11A2, HS2ST1, NDUFB11, KLHL10, TP73, ACSL5, POC1A, SLC12A3, CELF2, MYH6, IL36RN, TMEM98, VMA12, NEUROG1, COL4A1, VCP, TRPC3, KREMEN1, COX20, APRT, TRAPPC2, RBP4, RYR1, RMP64,
IYD, SPART, CDH3, UBIAD1, TPI1, GPAA1, AIRE, GCK, SETD2, ACSL4, VRK1, WASHC4, CNPY3, PMPCB, CELSR1, OPN1LW, PEX16, GJB4, GNB2, ESPN, NDUFS7, EDNRB, MASP1, RSPH9, LGI3,
CACNA1H, TLL1, CAP2, CETP, CFAP74, PIGU, PSAT1, PRDM16, APOC3, COQ7, AGRP, CACNA1G, SLC9A3, NAA10, BBS10, TTLL5, COL8A2, EXOSC5, MYSM1, TTC12, GPI, TOP3A, STIL, ZSCAN10, QRSL1,
PRX, AGBL5, FRMD5, PRLR, ETHE1, RIPK1, CACNA1C, PRKDC, DARS2, TRAPPC14, GNB5, TMTC3, GBF1, CHRNA4, H3C7, FDX2, PLG, TDP1, TNPO2, TARDBP, TAF1, ALG8, ITGA8, OTOG, GABRA5,
CPN1, WNK4, COL6A2, PEX7, DPYS, DNAAF11, DHDDS, MYL1, NFS1, SLC12A2, ISCA1, RUNX2, COG6, GNAT1, SH2D1A, MYOC, MYO1E, SQSTM1, MOCS2, GFM2, ABI2, SV2A, SLC6A5, MECR, CDKN3,
NOP10, NDUFB3, AGPAT2, OTUD6B, LGI4, SERAC1, CYC1, PITRM1, ATP2A2, PAX9, KATNB1, NOTCH3, NARS2, AMN, ZNF141, CHCHD10, LTBP4, RBCK1, NRROS, KIF14, EXOC8, FRYL, CIAO1, PET100, DAG1,
SFTPB, ADK, MFN2, HEPACAM, XPR1, NFKBIA, CUL7, ACADS, COL2A1, NR2F2, PIK3CG, DARS1, SLC9A1, IL2RB, G6PC1, LIPT1, TMEM222, PCDHGC4, SH3BP2, ALDH1A3, CALCRL, TNNT2, NPRL3, HAL, MYL11,
LRSAM1, STOX1, IL7, CLTC, MRPS2, SMARCA2, HESX1, TNFRSF13B, TP53, AGXT, SLC1A2, HJV, EDN3, POT1, LIMS2, ACTL7A, HCCS, STAT3, TBX2, HECW2, KRT74, PRODH, PGAM2, CHD5, AHI1,
BTG4, HSPB8, PKDCC, BCO1, NCSTN, FAM20C, CRYGS, SLC26A3, CA5A, COL4A3, FHOD3, CHD3, FTL, CCN6, PDHA1, TENM3, LIFR, H3C11, FOXN1, LINGO1, NLRP5, SLC67A1, TMIE, RERE, CDK6,
HCN1, TEX15, CTSD, ACAD8, SLC7A7, RC3H1, CFTR, TRPM3, TET2, WDR1, RDH5, CAPRIN1, RPS29, ITM2B, LYST, SYK, KICS2, TAC3, DLL3, DIO1, SLC25A3, TLR8, AK2, HCFC1, MEGF10,
NDUFA13, DNAAF3, MRPS25, CCR2, SLURP1, LMOD1, MYLK2, RPS6KA3, HIKESHI, PRKRA, WNT10B, LRRC32, WDR45, SLC51A, MYO6, GM2A, CHP1, NPTX1, TAPT1, PLP1, GATA6, AKT3, ARSK, TAF4, DONSON,
NDUFAF4, GPT2, ATCAY, NACC1, KIRREL1, COPB1, COX10, FAM111B, NDUFAF1, TMEM138, KCNE3, PITX1, SYP, BBS7, AMT, ARX, BBS12, POLD3, ORC6, ZMPSTE24, ATP5F1B, LAMA2, VWA1, DNHD1, PLPBP,
MC1R, SFTPA2, NDUFB8, ERCC4, IFT43, MLH1, PRDM12, DCC, ORAI1, BBS9, REC114, CPE, PER3, LYRM7, PACS2, SLC29A3, CST3, RDX, DPM2, NUBPL, KCTD1, UMPS, ZMYM3, FEM1C, IDH3A,
PLEKHG2, KIAA0586, ATP5F1D, TAF2, GALE, BCKDK, LGI1, SAMHD1, TANC2, KCNQ4, INVS, KDM5B, LOX, DNAJC5, CYFIP2, RGS9, KCNE1, JAG1, SRC, CUL3, COX5A, STAG2, COL6A3, INF2, NHP2,
DEPDC5, ABCA4, G6PD, CEP104, GLI1, ATP6V1B2, DEAF1, SLC4A4, RPS23, PRKAR1A, AMH, KITLG, VAMP2, TOP6BL, NMNAT1, SDHA, PRIM1, RASGRP1, DDOST, PPARG, SCAPER, XRCC2, PPCS, TULP3, REEP6,
TUBB2B, SLC6A19, HK1, LEMD2, MET, MYH11, FANCM, IL31RA, MSX1, RECQL4, PYCR1, KMT2D, BBS4, RNASEH2B, LDHB, TRDN, MATN3, HEXB, GALNT2, ABAT, RP2, CYB5A, TMEM216, ATP2C1, GDF5,
TUBB3, HYCC1, IGSF1, HP, TERT, TFAP2B, TUBB4B, ZMYND12, TXNRD2, NEFH, CWC27, PCDH19, TSHB, LPAR6, UMOD, CLCN5, UBQLN2, CYP3A4, KIT, RIT1, KRT1, JAM2, DKC1, COL1A2, DYNC2H1,
KDM6B, ODAD1, ADGRG1, KMT5B, EPCAM, CD320, PABPN1, PANK2, EXOSC9, SSUH2, IRAK4, PDSS2, MIP, NCF2, YIF1B, ROBO2, SVBP, ZNF408, TCN2, HFE, CC2D2A, EEF1A2, NR2E3, EMC1, TMEM230,
VWA3B, TBX22, PACS1, RELN, DMGDH, SPG7, ZNF423, PDGFRL, H4C4, PPOX, ZBTB7A, TRAIP, NUP214, LRBA, FOXP2, HNRNPC, KIF1C, IFNGR2, CRLF1, PPT1, AGTPBP1, TK2, AVPR2, CCDC146, ADAM10,
GLI2, MRE11, FRRS1L, CHRNG, NDUFC2, CPT2, NKAP, KLHL7, CDC73, SLC25A46, CERKL, MAB21L2, ACTA2, MESD, GRIA2, SLC2A1, NLRC4, OTULIN, MYO1F, LIPA, ANKH, RPL11, SETBP1, CLCF1, CNOT1,
PAICS, AFG2A, PNP, POU6F2, H4C1, OTUD5, VIM, HPS3, USP7, PEX12, SLC26A7, ARID2, RNF2, KRT5, CAD, MPZL2, PEX1, SLC34A1, ARSB, NUAK2, SATB2, BOLA3, DHRSX, SRGAP1, CLEC3B
